transcription-dependent tethering of RNA polymerase II gene DNA at nuclear periphery
Bos taurus, Gene Ontology annotations

The chromosome organization process in which the DNA sequence containing a gene transcribed by RNA polymerase II is maintained in a specific location at the nuclear periphery. In S. cerevisiae, this process involves cis-acting DNA sequences such as the TATA box and upstream activating sequence (UAS) elements, trans-acting transcriptional activators, and also the 3'-UTR of the transcript.

Identifier: GO:0000972
Parent terms: is a chromosome organization
Child terms with annotated genes: post-transcriptional tethering of RNA polymerase II gene DNA at nuclear periphery (4)
Aspect: biological process
Evidence codes: IBA biological aspect of ancestor; IEA electronic annotation

Genes annotated directly (4):
- RAE1 (ribonucleic acid export 1): involved in, IBA
- NUP133 (nucleoporin 133): involved in, IBA
- NUP155 (nucleoporin 155): involved in, IBA
- LDB1 (LIM domain binding 1): involved in, IEA

Further genes annotated to more specific terms (4):
PCID2 NUP107 NUP98 NUP160
